septic myocarditis
Mus musculus, Rat Genome Database disease ontology annotations

An acute myocarditis that is characterized by an underlying infectious insult to the myocardium that induces acute inflammation.

Identifier: DOID:10779
Parent terms: is a acute myocarditis
Evidence codes: IEP expression pattern

Genes annotated directly (1):
- Prkaa2 (protein kinase, AMP-activated, alpha 2 catalytic subunit): treatment, IEP PMID:27621180
